Organism: Gallus gallus
Source: Gene Ontology annotations
Aspect: biological process
Evidence codes: IEA electronic annotation

Genes annotated directly (1):
- MALSU1 (mitochondrial assembly of ribosomal large subunit 1): involved in, IEA

GO term: negative regulation of mitochondrial translation
Any process that stops, prevents, or reduces the frequency, rate or extent of the chemical reactions and pathways resulting in the formation of proteins by the translation of mRNA in a mitochondrion.
Identifier: GO:0070130
Synonyms: negative regulation of mitochondrial protein anabolism; negative regulation of mitochondrial protein biosynthesis; negative regulation of mitochondrial protein formation; negative regulation of mitochondrial protein synthesis
Parent terms: is a negative regulation of translation; is a regulation of mitochondrial translation
Regulates: negatively regulates mitochondrial translation
